Organism: Homo sapiens
Source: Rat Genome Database Pathway Ontology annotations
Evidence codes: EXP inferred from experiment; IEA electronic annotation

Genes annotated directly: EXP from SMPDB; IEA from KEGG (23):
- GAL3ST1 (galactose-3-O-sulfotransferase 1)
- ACER1 (alkaline ceramidase 1)
- NEU3 (neuraminidase 3)
- GLB1 (galactosidase beta 1)
- KDSR (3-ketodihydrosphingosine reductase)
- SGPP2 (sphingosine-1-phosphate phosphatase 2)
- SGMS1 (sphingomyelin synthase 1)
- SPHK2 (sphingosine kinase 2)
- B4GALT6 (beta-1,4-galactosyltransferase 6)
- CERK (ceramide kinase)
- UGCG (UDP-glucose ceramide glucosyltransferase)
- SPTLC2 (serine palmitoyltransferase long chain base subunit 2)
- PLPP1 (phospholipid phosphatase 1)
- UGT8 (UDP glycosyltransferase 8)
- SPTLC1 (serine palmitoyltransferase long chain base subunit 1)
- GALC (galactosylceramidase)
- GBA1 (glucosylceramidase beta 1)
- ACER3 (alkaline ceramidase 3)
- GLA (galactosidase alpha)
- SGPL1 (sphingosine-1-phosphate lyase 1)
- DEGS2 (delta 4-desaturase, sphingolipid 2)
- ENPP7 (ectonucleotide pyrophosphatase/phosphodiesterase 7)
- ARSA (arylsulfatase A)

Genes annotated directly: IEA from KEGG (17):
- SMPD3 (sphingomyelin phosphodiesterase 3)
- ASAH1 (N-acylsphingosine amidohydrolase 1)
- ACER2 (alkaline ceramidase 2)
- SMPD4 (sphingomyelin phosphodiesterase 4)
- NEU4 (neuraminidase 4)
- SGPP1 (sphingosine-1-phosphate phosphatase 1)
- PLPP3 (phospholipid phosphatase 3)
- SGMS2 (sphingomyelin synthase 2)
- ASAH2 (N-acylsphingosine amidohydrolase 2)
- SMPD2 (sphingomyelin phosphodiesterase 2)
- PLPP2 (phospholipid phosphatase 2)
- SMPD1 (sphingomyelin phosphodiesterase 1)
- SPTLC3 (serine palmitoyltransferase long chain base subunit 3)
- DEGS1 (delta 4-desaturase, sphingolipid 1)
- SPHK1 (sphingosine kinase 1)
- NEU2 (neuraminidase 2)
- NEU1 (neuraminidase 1)

Further genes annotated to more specific terms (43):
- B3GALT2 (beta-1,3-galactosyltransferase 2)
- FUT3 (fucosyltransferase 3 (Lewis blood group))
- HEXA (hexosaminidase subunit alpha)
- ABO (ABO, alpha 1-3-N-acetylgalactosaminyltransferase and alpha 1-3-galactosyltransferase)
- FUT2 (fucosyltransferase 2 (H blood group))
- B3GNT2 (UDP-GlcNAc:betaGal beta-1,3-N-acetylglucosaminyltransferase 2)
- FUT5 (fucosyltransferase 5)
- FUT7 (fucosyltransferase 7)
- FUT4 (fucosyltransferase 4)
- GBGT1 (globoside alpha-1,3-N-acetylgalactosaminyltransferase 1 (FORS blood group))
- ST8SIA5 (ST8 alpha-N-acetyl-neuraminide alpha-2,8-sialyltransferase 5)
- B3GNT4 (UDP-GlcNAc:betaGal beta-1,3-N-acetylglucosaminyltransferase 4)
- ST6GALNAC6 (ST6 N-acetylgalactosaminide alpha-2,6-sialyltransferase 6)
- ST6GALNAC4 (ST6 N-acetylgalactosaminide alpha-2,6-sialyltransferase 4)
- B3GNT5 (UDP-GlcNAc:betaGal beta-1,3-N-acetylglucosaminyltransferase 5)
- B4GALT1 (beta-1,4-galactosyltransferase 1)
- FUT1 (fucosyltransferase 1 (H blood group))
- B3GALNT1 (beta-1,3-N-acetylgalactosaminyltransferase 1 (Globoside blood group))
- FUT9 (fucosyltransferase 9)
- B4GALNT1 (beta-1,4-N-acetyl-galactosaminyltransferase 1)
- ST3GAL5 (ST3 beta-galactoside alpha-2,3-sialyltransferase 5)
- ST3GAL6 (ST3 beta-galactoside alpha-2,3-sialyltransferase 6)
- ST3GAL2 (ST3 beta-galactoside alpha-2,3-sialyltransferase 2)
- ST6GALNAC3 (ST6 N-acetylgalactosaminide alpha-2,6-sialyltransferase 3)
- A4GALT (alpha 1,4-galactosyltransferase (P1PK blood group))
- B4GAT1 (beta-1,4-glucuronyltransferase 1)
- B3GALT1 (beta-1,3-galactosyltransferase 1)
- ST6GALNAC5 (ST6 N-acetylgalactosaminide alpha-2,6-sialyltransferase 5)
- FUT6 (fucosyltransferase 6)
- B3GALT4 (beta-1,3-galactosyltransferase 4)
- B3GNT3 (UDP-GlcNAc:betaGal beta-1,3-N-acetylglucosaminyltransferase 3)
- HEXB (hexosaminidase subunit beta)
- ST3GAL4 (ST3 beta-galactoside alpha-2,3-sialyltransferase 4)
- NAGA (alpha-N-acetylgalactosaminidase)
- ST3GAL1 (ST3 beta-galactoside alpha-2,3-sialyltransferase 1)
- GCNT2 (glucosaminyl (N-acetyl) transferase 2 (I blood group))
- ST3GAL3 (ST3 beta-galactoside alpha-2,3-sialyltransferase 3)
- B4GALT4 (beta-1,4-galactosyltransferase 4)
- B4GALT3 (beta-1,4-galactosyltransferase 3)
- B3GALT5 (beta-1,3-galactosyltransferase 5)
- SLC33A1 (solute carrier family 33 member 1)
- B4GALT2 (beta-1,4-galactosyltransferase 2)
- ST8SIA1 (ST8 alpha-N-acetyl-neuraminide alpha-2,8-sialyltransferase 1)

Pathway: sphingolipid metabolic pathway
Those metabolic reactions involved in the synthesis, utilization and/or degradation of sphingolipids - important components of animal and plant membranes. They contain a long chain amino alcohol and a ceramide core. Ceramides are also the precursors of glycolipids, also referred to as glycosphingolipids, which have attached sugar(s).
Identifier: PW:0000197
Parent terms: is a lipid metabolic pathway
Child terms with annotated genes: glycosphingolipid metabolic pathway (45)
